Organism: Homo sapiens
Source: Enrichr library BioPlex 2017
Set type: proteins that physically interact with the named protein or belong to its complex
Resource: http://bioplex.hms.harvard.edu/

Genes (21):
CHST14, CPA6, DNASE2B, DPEP2, INSL5, LIPH, LYPD4, NAAA, OLFM2, OLFM4, PLAUR, PRG2, PRG3, PRSS37, PTCH1, PTPRK, SLAMF1, SUSD4, TAFAZZIN, TMEM25, WNT7A

Set: FUT11
